HOXB13 (homeobox B13) (part 1 of 5)
Homo sapiens, UniBind robust binding sites

Method: ChIP-seq peaks with a well-placed motif match, within 1000 bases of a transcription start site; from most of the collection's experiments

Genes with a site, most supported first (11471):
MID1, BMX, RNU1-142P, MIR223, RPL7P7, WASF2, AL122010.1, PARS2, RNU7-8P, NUP210L, RPS10P8, ATF6-DT, LINC01036, ENSG00000229016, SLC30A10, EPRS1, ENSG00000232059, ENSG00000227953, ENSG00000227671, FRMPD2, ENSG00000236944, USP54, KAT6B, ENSG00000279315, LINC02641,
EDRF1-DT, BGLT3, LOC644169, AC124276.1, RNA5SP335, ENSG00000255169, SLC22A10, LOC100421622, ENSG00000255051, CCDC82, LOC102723838, WTAPP1, EPS8, AC019209.3, LOC124902923, ENSG00000257848, RNU6-834P, ENSG00000258284, ENSG00000257649, AC076968.1, HOXC-AS1, HOXC6, HOXC4, ENSG00000273046, HOXC5,
MIR615, ENSG00000289854, R3HDM2, AC136188.1, LINC01619, SPIC, ENSG00000289387, TRAJ31, AL135878.1, RNU6-1277P, RDH12, ENSG00000258565, STON2, FOXN3, AL390254.1, ENSG00000259217, LOC105370777, AC090181.2, LINC02186, LRRC36, ENSG00000279123, NOS2, AC130324.3, ENSG00000264458, HOXB8,
ENSG00000227036, AC015802.3, AC027601.4, NPLOC4, RNU7-25P, PSMG2, AP005131.2, SMAD4, KHSRP, NWD1, ENSG00000228613, ROCK2, GREB1, ENSG00000286415, LINC01913, TACR1-AS1, LOC105373514, IL38, TTC21B, LINC01116, LINC01117, LOC101927687, DNPEP, RNA5SP121, AL121759.2,
CDH26, LINC00160, ISX, ENSG00000278948, ANKRD28, LINC01811, C3orf62, RPS8P5, ATP2C1, PPP2R3A, PLOD2, MME, AC080013.3, AC092953.2, ENSG00000233885, ENSG00000197099, SLC2A9-AS1, ENSG00000251325, RHOH, UGT2B11, ENSG00000249956, HNRNPD, ENSG00000272677, RPL7AP26, ENSG00000151611,
AC097372.1, LRBA-AS1, TRIM2, ENSG00000288637, DNAH5, LOC646012, GOLPH3, ENSG00000251062, ENSG00000286048, SLC38A9, ANKRD55-AS1, TNPO1, LINC01339, ENSG00000248202, RN7SKP68, ENSG00000248350, CTXN3, RPL21P57, ENSG00000248222, ENSG00000279752, LOC105377730, LINC01411, RANBP9, ENSG00000231102, PGM3,
RPL35P3, RPS24P12, Z97989.1, STXBP5-AS1, ENSG00000223039, ESR1, CYCS, ENSG00000253552, HOXA3, HOXA-AS3, ENSG00000224322, NOD1, AC004921.2, PHTF2, TMEM60, LOC105375440, IFRD1, RNA5SP239, ENSG00000280347, ENSG00000286171, AC073140.2, ENSG00000225416, AC124067.4, ASPH, LINC01592,
RPL19P14, ENSG00000253217, LINC02964, ENSG00000243402, TLE4, AL354861.3, GALNT12, LOC124902229, ENSG00000270332, ENSG00000236643, LOC124902301, ENSG00000225728, AL139246.4, ENSG00000226396, EYA3, CTPS1, MIR4422HG, INSL5, ENSG00000241975, RNU4-75P, RPRD2, MIR9-1HG, MROH9, AC025822.2, LOC105376381,
AL590378.1, RNU6-1167P, CCDC6, AGAP11, BMS1P3, ENSG00000272508, HHEX, PIK3AP1, LOC124900609, LOC101928008, ENSG00000255207, EHF, ENSG00000279056, SNRPGP16, AP003062.2, COPS7A, AC125494.3, ENSG00000288814, LIMA1, KRT4, COPZ1, ENSG00000289437, CDK2AP1, FRY, ENSG00000256221,
LINC02293, BAZ1A, AL133304.1, AL121790.2, VCPKMT, ENSG00000258650, ENSG00000288928, AKAP5, SNRPN, GABRB3, ENSG00000137843, ENSG00000179362, ENSG00000261265, AC107241.1, MAP2K1, AC007342.1, ZNF23, ZNF821, AC009127.1, AC079414.3, RNU11-2P, AC008088.1, RNU6-467P, ENSG00000262879, ABCA5,
AC127496.4, IGLJCOR18, ARHGAP28, LOC124904242, DTNA, EVI5L, ZBTB45, ENSG00000217643, COMMD1, RNF181, ENSG00000288858, ENSG00000228098, ENSG00000231758, TANK, ENSG00000224467, CSRNP3, AGPS-DT, MIR1302-4, ENSG00000289955, OTOR, BFSP1, LOC284788, RPN2, Y_RNA, PLA2G6,
ENSG00000199815, LOC124900561, RFTN1, RARB, AC020651.2, LOC105374041, RPL21P42, TIPARP, AC112770.1, SI, LRRC31, LINC00578, AC107294.1, AC107294.3, LIMCH1, AC105389.1, ENSG00000283156, ENSG00000290817, UGT2B15, UGT2B10, ENSG00000251685, LOC101927259, ENSG00000249245, KLHL2, DNAJC21,
ENSG00000242602, LINC01331, RN7SKP89, ENSG00000249494, TCERG1, FBXO38, ENSG00000253244, AL445309.1, H2BC5, NUDT3, MIR1273C, AL133538.1, LOC100506236, HOXA7, ITPRID1, GLI3, AC004870.4, SEMA3E, RPL7P30, SRI, STEAP2, CYP3A43, ENSG00000223436, KBTBD11-OT1, RPL17P29,
AC027018.1, CA1, RNU6-628P, SMARCA2, ENSG00000237553, LURAP1L-AS1, RPL7AP47, ENSG00000215221, ENTREP1, TMC1, AL451127.2, ENSG00000270954, GPC3-AS1, GNB1, LOC101926964, ENSG00000116652, PRKACB, CAPNS1P1, LOC124905716, MAB21L3, AL589765.4, ASH1L, CFAP45, DCAF8-DT, ENSG00000259788,
Metazoa_SRP, ENSG00000231424, ENSG00000283952, ENSG00000224407, ENSG00000272865, AKR1C4, LOC105376380, KIAA1217, ENSG00000232554, LOC124902439, MYPN, OR51C4P, WEE1, ENSG00000254583, ENSG00000254456, ENSG00000271332, MED19, TMX2, TMX2-CTNND1, FAM111A, ENSG00000270269, SRSF8, ZW10, TTC36-AS1, TRIM29,
ARHGAP32, ENSG00000279090, ENSG00000256748, ENSG00000272921, LINC01559, AC022509.4, ERGIC2, HOXC12, RAB5B, RAB3IP, PPFIA2-AS2, AC009522.1, ENSG00000271177, ERP29, AC073575.2, LINC01198, CLDN10, ENSG00000287330, AL354741.1, AP4S1, RPL36AP1, IFT43, AL121768.1, ENSG00000259059, FMN1,
ENSG00000246283, CTDSPL2, MAP2K5, ENSG00000259322, MORF4L1, ENSG00000279719, UBE2Q2P2, ENSG00000259424, ABCA15P, ENSG00000283421, RNU6-208P, KRT20, KRTAP3-3, RNA5SP442, LINC02210, HEATR6, LINC01482, AC021683.5, ENSG00000215492, MBD2, ONECUT2, ZNF540, ZNF571, AC009229.2, RNU2-39P,
AC092675.1, GCC2, ENSG00000226856, RAPGEF4, AC122134.1, LINC00261, SERINC3, RNU6ATAC38P, AL354984.2, LOC105369292, AP000477.1, ITSN1, LOC124900472, AP001063.1, AL096701.3, ENSG00000288778, MYH9, AC023483.1, SETD5, AC099332.1, ENSG00000273356, TASOR, PXK, MIR3921, ENSG00000290001,
ACP3, NME9, ENSG00000289451, BCHE, ENSG00000280270, CLNK, ENSG00000242262, UGT2B28, AMTN, CXCL9, HERC5, ENSG00000249055, NDST4, CLCN3, AC010387.1, ENSG00000251495, CAST, LINC00533, ENSG00000237719, ENSG00000231533, SGK1, AIRN, MIR1302-6, IGF2BP3, HOXA11,
HOXA11-AS, CPVL, INHBA, FGL2, ENSG00000233073, RN7SL549P, BCAP29, ENSG00000230192, ENSG00000226965, ENSG00000270997, ENSG00000254104, LOC124902062, ENSG00000287959, COMMD5, IL33, CDKN2B-AS1, RPL24P8, TRPM3, SECISBP2, ENSG00000233516, RNA5SP512, ENSG00000270619, ATP11C, ENSG00000290323, MTND2P28,
MTND1P23, MTCO3P12, MTATP8P1, MTATP6P1, VPS13D, LOC107985101, ARID1A, ENSG00000290006, SCARNA1, ST3GAL3, ENSG00000236200, AL353681.1, OMA1, LINC01739, AL162400.3, PDE4B, ZRANB2-DT, ENSG00000267561, RPL21P26, ENSG00000227179, OVGP1, LOC124904613, ILF2, GBA1, UCK2,
F5, CRYZL2P-SEC16B, GS1-204I12.4, AL096803.4, AC104461.1, NDUFB1P2, ENAH, SRP9, ENSG00000234175, DNAJC12, PCBD1, AC016394.2, GBF1, VWA2, ENSG00000230593, LOC124900312, AC013762.1, PTH, COPB1, PIK3C2A, ENSG00000273908, ENSG00000277119, LRRC4C, ENSG00000197254, ENSG00000255139,
OSBP, WDR74, RNU2-2, LOC102723878, TOP6BL, NUMA1, LRRC51, LRTOMT, AP002892.2, INTS4, RNU4-86P, ENSG00000256353, LMNTD1, ENSG00000290754, AC090503.2, NAV3, ENSG00000258128, ENSG00000257169, RPL21P105, AC148477.10, ENSG00000284809, SLITRK6, AL163541.1, CCNB1IP1, ENSG00000259060,
HEATR5A, ENSG00000289523, SYNE2, ENSG00000259106, BTBD7, UNC79, AL122023.1, ENSG00000175779, RPAP1, DUT, USP3, RNU5B-1, SMAD3, C15orf61, IQCH-AS1, ENSG00000245750, RPL21P116, EFL1, SAXO2, TTC23, COQ7, COQ7-DT, ENSG00000260479, ENSG00000279378, AC006435.1,
RNU6-1178P, AC005899.8, ENSG00000275839, IKZF3, ENSG00000248807, HEXIM2, ENSG00000224505, HOXB13, ENSG00000267653, HEXD, OGFOD3, DLGAP1, CABLES1, CCDC68, NEDD4L, ENSG00000279221, NFIX, ENSG00000273654, ZNF675, ENSG00000236790, RAB10, EIF2AK2, ARL14EPP1, COX7A2L, LOC105369165,
AC092567.1, LOC124900520, ENSG00000279166, LOC105373682, AC104777.1, LOC124900522, GCG, GRB14, NOSTRIN, AC080075.1, ABCA12, ENSG00000279218, AGXT, AC005104.1, DEFB132, CBFA2T2, UQCC1, SNORA60, SNORA71E, AL132655.2, MIR296, LINC00161, ENSG00000215493, ENSG00000223831, MRTFA,
AZI2, ENSG00000283563, GOLGA4-AS1, GXYLT2, GPR156, ENSG00000244286, P2RY14, RSRC1, NAALADL2, LINC02052, BCL6-AS1, ENSG00000234076, UTS2B, ENSG00000251635, RNU6-310P, AC093857.1, RNU6-784P, AC009570.1, ARHGAP24, SCPPPQ1, MFSD8, ABHD18, LSM6, ENSG00000250357, FBXW7,
ENSG00000283355, ENSG00000289197, LOC124900957, HMGCR, AC008897.2, JMY, LINC01337, AC025437.4, AC025437.5, CCNG1, ENSG00000253512, ENSG00000219453, SLC17A4, ENSG00000287089, TNRC18, AC002480.2, YAE1-DT, YAE1, ENSG00000224365, TYW1B, CLDN4, ENSG00000290729, AC073323.1, CALD1, RNY1,
GHET1, DPYSL2, TRIQK, CIBAR1-DT, NACA4P, LINC02845, EIF3E, NSMCE2, FOCAD-AS1, LOC105375992, RN7SKP24, AL133410.1, ENSG00000237557, ENSG00000283246, ATP6V1G1, GARNL3, GUCY2F, WDR44, ENSG00000271123, ENSG00000253086, ENSG00000229447, AL136115.1, LOC130932201, LOC107984948, TESK2,
ENSG00000288208, EFCAB14, AL035416.1, AC105271.1, CRYZ, TYW3, RPL7P10, ZNF326, ENSG00000228175, LOC100421273, MIR4256, SHC1, CKS1B, MPZL1, TMEM9, KCTD3, ESRRG, MIA3, RNU6-1008P, RPL10AP5, MIR4677, ENSG00000233021, AC067747.1, HSPA8P3, AC016822.1,
HK1, LINC00857, CCSER2, AL391704.1, ENSG00000166272, TCF7L2, RNU6-1143P, LINC02709, MIR6124, NAV2-AS3, MS4A12, ZP1, PRPF19, ENSG00000257052, LINC02733, SNX15, ENSG00000289259, AP001266.1, RNU7-59P, SYTL2, C11orf65, COLCA1, ENSG00000278215, ENSG00000289223, AC004672.2,
U47924.1, KLRC4, ENSG00000255819, RN7SL67P, FGD4, AC084824.5, AC023158.1, ANO6, SCAF11, ENSG00000289046, AC008083.3, MCRS1, KRT83, RNU6ATAC42P, LEMD3, LOC124902953, TSPAN8, AC007656.4, GAS2L3, FBXW8, AL359706.1, SUGT1-DT, IPO5, AL163534.1, TOX4,
RAB2B, ENSG00000258897, DMAC2L, MAP4K5, ATL1, HIF1A, ENSG00000258829, OIP5, NUSAP1, ENSG00000259669, LINC01169, AC013564.1, RBFOX1, SIAH1, CHD9, FTO, ZFHX3, ARLNC1, PAFAH1B1, AC015908.2, ENSG00000289964, ENSG00000263648, LINC02693, AC104984.1, ENSG00000275613,
AC243773.2, KRTAP3-1, PLEKHH3, HEXIM1, AC142472.1, ENSG00000280022, AC004477.3, ENSG00000290039, RNU1-108P, MIR4729, RNFT1, RNFT1-DT, CYB561, ENSG00000125695, KCNJ16, H3-3B, SPIRE1, LOC101927879, ENSG00000267088, RN7SL342P, ENSG00000271313, YJU2, ENSG00000280247, TRIP10, CCDC159,
ENSG00000269837, MIR8074, SPRED2, ENSG00000232046, DPP10, IWS1, RAB6C-AS1, CERS6-AS1, HOXD9, UNC80, TMEM230, RNU105B, PPIAP17, ENSG00000202260, NFATC2, LINC00320, CLDN8, TFF1, TXNRD2, MLC1, RPL21P40, AC112211.1, AC006059.4, DUSP7, STX19,
SEMA5B, ENSG00000214283, RPL7AP24, GNB4, TMEM207, OSTN-AS1, SDHAP2, NSD2, ZFYVE28, KLF17P2, RBM47, RPL17P20, STAP1, UGT2B26P, GC, ALB, CCNI, ENSG00000289496, PKD2, ENSG00000286124, CLGN, ENSG00000279002, ENSG00000248286, ENSG00000249069, RAB3C,
ENSG00000249514, SNCAIP-AS3, LOC124900193, LINC01844, HAVCR2, MED7, AC008601.1, LOC124900201, WRNIP1, RNF182, SNORA38, ENSG00000291302, TAPBP, MEI4, ENSG00000217120, CEP57L1, AL050331.2, TFB1M, ARID1B, GPER1, ENSG00000290091, COA1, ENSG00000290107, EGFR, DUS4L,
COG5, DUS4L-BCAP29, MDFIC, ST7-AS2, TMEM140, LOC728743, ENSG00000279271, ENSG00000280453, MTUS1, CSGALNACT1-AS1, GNRH1, PPP2R2A, FBXO16, KIF13B, ENSG00000253654, SLC26A7, LOC105375638, SUMO2P19, POU5F1B, AL135786.2, AL136980.1, RIGI, SUGT1P1, ENSG00000284611, ENSG00000278040,
AL359636.2, SHROOM2, RN7SL144P, MIR4251, BX284668.6, ENSG00000290122, AK2, RNU5F-1, GPBP1L1, TMEM69, EPS15-AS1, PDCL3P6, AL035411.3, ENSG00000286429, ENSG00000290094, ENSG00000238139, CTH, LOC105378798, CDC14A, AL589990.1, LOC124900444, BOLA1, MIR4258, ENSG00000227773, COPA,
NCSTN, PIGC, ZNF281, RNU6-89P, RBBP5, RPS6KC1, PROX1-AS1, AC011700.1, MTARC1, LINC01354, ENSG00000288760, DCLRE1C, AIFM1P1, ZNF438, ENSG00000237389, SLC25A16, LIPA, SMNDC1, PNLIPRP3, AC063960.1, IFITM1, AC131934.1, TMEM80, OR51F2, APBB1,
ZNF143, ZNF143-AS1, LOC124902629, ENSG00000289919, AC087379.2, ENSG00000255288, FSHB, CD59, ENSG00000284969, ACCS, ENSG00000255007, ENSG00000254924, LOC105369376, ENSG00000256098, RAB30, HIKESHI, FAT3, ENSG00000245552, RNA5SP347, CWF19L2, NFRKB, GLB1L3, LINC02366, PIK3C2G, PLEKHA5,
PTHLH, AC009320.1, AC024940.6, DNM1L, PRICKLE1, AC012038.1, PLEKHA8P1, AC009464.1, TAMALIN, BEST3, ENSG00000289476, UTP20, UQCC6, ENSG00000256044, AL137001.1, MTIF3, AL138999.1, AL139801.1, MIR759, RNU7-88P, RNY3P7, AL359745.1, LINC00343, AL512310.2, GTF2IP22,
TRAV2, LRP10, EMC9, ENSG00000257976, PPP2R3C, L2HGDH, PCNX1, AC004825.2, AC005519.1, ENSG00000258915, EFCAB11, ENSG00000259053, IGHV3-48, LOC105370728, ENSG00000259505, OIP5-AS1, AC092078.1, RNU6-90P, DIS3L, DIS3L-AS1, TBC1D21, ENSG00000260624, AC090826.2, NRG4, LOC101929566,
GSPT1, LINC03107, VPS35L, RBBP6, ENSG00000260688, NUP93, ZDHHC7, RPL26, ENSG00000263809, ENSG00000288750, RNU7-43P, MYH10, AC055811.1, AC015726.1, AC132825.3, RHOT1, MIR2909, LOC105371757, RPL19, SMARCE1, LINC00974, AC005921.2, TOB1, ENSG00000271919, AC097641.2,
NDUFV2, AP001033.2, AC007998.4, AC125437.1, PWWP3A, ADAT3, SCAMP4, AC092068.1, MIR7850, EEF2, DNM2, MIR638, AC008764.2, ZNF93, LINC00662, LINC02987, ZNF302, ENSG00000279329, ZFP82, KLK10, ZNF547, TRAPPC2B, ENSG00000268133, ZNF587, ENSG00000291325,
AC007463.2, CALM2, ENSG00000273269, ENSG00000289463, AC062037.3, LOC124907878, ENSG00000265451, ENSG00000232474, ENSG00000225205, ENSG00000213148, CHRNA1, SPATS2L, CARF, AC007879.1, FN1, ENSG00000230695, AC114812.2, ENSG00000202099, MANBAL, PIGT, SALL4, AL391097.3, ENSG00000287886, MIMS2, PMEPA1,
NKILA, ZNF512B, MIR99AHG, AP001172.1, LINC01695, KRTAP13-5P, IFNAR1, ENSG00000289238, ENSG00000184012, ADARB1, SSR4P1, IGLVV-66, ATF4, CNTN4, ASB14, CADPS, SLC25A26, MIR1284, PDZRN3-AS1, CAP1P1, POU1F1, ALCAM, BBX, MIR4446, ZBTB20-AS5,
ARMC8, ENSG00000241202, ENSG00000241143, ERICH6, ERICH6-AS1, FGFR3P4, ABCC5-AS1, CPN2, ENSG00000224614, SLC51A, AC253576.2, HOPX, REST, FDCSP, ENSG00000251437, ADH1C, ENSG00000248161, AC004053.1, SNHG8, SNORA24, SPRY1, LINC02466, LINC02465, MIR4799, AC080078.1,
PALLD, LOC124900824, MIR3945HG, MIR3945, MIR4455, RNA5SP176, AC139497.1, LINC02160, C5orf34, AC114956.1, ENSG00000289152, AC093523.1, THBS4-AS1, RPS23, ENSG00000205464, SCARNA18, AC026408.1, WDR36, AC008572.1, HMGN1P13, ENSG00000251099, COMMD10, ENSG00000271918, SEMA6A-AS1, ENSG00000250678,
CEP120, SPMIP10, ENSG00000250956, CDKL3, LARP1, ENSG00000224012, CPEB4, MAPK9, ENSG00000285219, ENSG00000283408, H2BC11, H2AC11, SNRPC, ENSG00000283010, PREP, ENSG00000286084, CCDC162P, SERINC1, PKIB, ENSG00000279114, TPD52L1, KIAA0408, AKAP7, PDE7B-AS1, AL135902.2,
LOC102723690, LUADT1, ENSG00000216621, RNA5SP223, PACRG-AS1, GET4, ENSG00000244167, LOC100533631, STK31, HIBADH, CHN2, FKBP14, EIF4H, RHBDD2, ENSG00000231170, TSPAN12, NDUFB2, PPIAP83, EIF2AP2, LOC124900247, AC099552.5, AC006967.2, MCPH1-DT, ENSG00000289853, ENSG00000286837,
AC104051.1, LINC03133, ENSG00000285655, RNU2-54P, PABPC1, AC021237.1, AC068228.3, ENSG00000274064, PUM3, ENSG00000289552, AK3, AL355672.1, AL512643.1, CAAP1, AL158071.4, CDC14B, TRUB2, COQ4, AL157938.2, ENSG00000235211, SYTL5, ZC3H12B, ZC4H2, COL4A5, COL4A6,
ENSG00000179101, VBP1, ZBTB40, KPNA6, FOXJ3, RNF220, AC099788.1, EPS15, TXNDC12-AS1, ENSG00000224680, ENSG00000229332, NFIA-AS2, ENSG00000237163, GNG12-AS1, LINC02791, AL513166.1, MIR7156, RPL17P6, IFI44, ENSG00000277670, CLCA4-AS1, DIPK1A, ENSG00000230434, ENSG00000237460, SARS1,
RNU1-75P, CD160, POLR3C, RNF115, HJV, H2AC20, H2BC21, ANP32E, RNU2-17P, ARNT, LCEP3, FLAD1, GBA1LP, MRPL24, FCRL3-AS1, USF1, ENSG00000289121, ENSG00000272205, ZBTB37, GAS5, AL590723.1, ENSG00000228918, ENSG00000232212, ASPM, ENSG00000228288,
AC098934.4, RNU2-19P, ATF3, ENSG00000286231, RN7SKP49, NVL, RNA5SP78, LINC01682, C1orf198, ENSG00000223393, LINC01132, LNCATV, FH, SDCCAG8, ENSG00000272195, AHCTF1, PITRM1, RN7SKP220, AL355501.1, AL359532.1, ASAH2, A1CF, PRKG1, ENSG00000227121, ANK3,
REEP3, AL731563.2, ADK, RNU6-673P, ENSG00000221042, HELLS, BLNK, TM9SF3, TRIM8, HABP2, PLEKHS1, PNLIPRP1, ENSG00000226864, OR51A7, ENSG00000255018, SVIP, ANO3, MIR8087, NAT10, TP53I11, CKAP5, LRP4-AS1, CNOT12, AP000781.1, CLP1,
MS4A6E, PCF11, SLC36A4, CASP4, TMEM25, ENSG00000149557, ENSG00000257271, SNX19, ENSG00000290285, LINC00940, NCAPD2, C12orf57, RNU7-1, ZNF705A, PHC1, KLRC1, ENSG00000255790, ENSG00000277705, APOLD1, MIR614, ENSG00000255749, ATF7IP, ENSG00000244573, ENSG00000290040, MIR3974,
SLCO1B3, REP15, CCDC91, ETFBKMT, PKP2, KMT2D, OS9, ENSG00000243024, RASSF3-AS1, HMGA2-AS1, PTPRB, DUSP6, LOC105369911, ENSG00000258251, RNU6-101P, GNPTAB, RNA5SP371, AC125603.1, WSB2, RPL35AP30, COQ5, MPHOSPH9, AC063926.1, ENSG00000279581, GJB2,
MICU2, RNF6, AL138966.2, AL139383.1, LPAR6, FNDC3A, RN7SL375P, H3P36, DACH1, MBNL2, AL442067.1, PCCA, ENSG00000270632, ANKRD10, AL442128.2, HNRNPC, AC243972.1, ABHD4, AC243965.2, PRMT5, PRMT5-DT, PSMB5, AL110292.1, G2E3, DTD2,
ENSG00000203546, SLC25A21, SLC25A21-AS1, LOC100420765, RPS29, RN7SL1, ENSG00000214900, TMX1, PSMA3, ARID4A, PSMA3-AS1, LRRC9, PRKCH, WDR89, LOC105370532, ENSG00000258957, SMOC1, OTUB2, EML1, IGHV3-29, AC023310.4, MTMR10, TUBAP11, GPR176, LOC105370802,
SHC4, AC020891.1, GNB5, ENSG00000259577, AC025271.3, ENSG00000259513, IQCH, MAP2K5-DT, RPLP1, DNAJA4, LOC105370921, WDR73, LINC01584, SEMA4B, ENSG00000272888, ENSG00000289200, ENSG00000259341, TRIDDENT, SGF29, AC020765.2, ZNF48, ENSG00000260341, AC018558.2, ENSG00000259983, ADCY7,
ENSG00000260057, ENSG00000279427, AC007496.1, DUXAP11, CDH3-AS1, DDX19B, AC009097.4, ENSG00000279040, SPECC1, TRAF4, AC010761.2, FAM222B, RPL21P123, TMIGD1, ACACA, SYNRG, CDK12, KRT36, RPL27, ENSG00000291175, KANSL1, ENSG00000289729, AC091180.5, ENSG00000279207, SCARNA20,
MARCHF10, AC005828.4, AC005828.5, ENSG00000270587, SEC14L1, RPTOR, CLUL1, AP001178.3, AP005432.1, RPL34P32, MIR3975, DYM, RPL17-C18orf32, RPL17, SNORD58B, RNU6-219P, ENSG00000288828, NETO1, TXNL4A, SGTA, GPR108, CD320, KEAP1, ENSG00000267477, TRMT1,
YJU2B, ZNF254, ENSG00000267768, ZNF181, AC020910.5, PAK4, ENSG00000213904, LENG9, ENSG00000229550, ENSG00000224361, WDCP, XDH, MEMO1, THUMPD2, LOC124900537, PUS10, PEX13, AC093159.1, LOC100421347, MOB1A, ST3GAL5, ENSG00000287628, IL1R2, GMCL1P2, LINC02936,
RNU4-48P, R3HDM1, ZRANB3, DARS1-AS1, ENSG00000276706, RND3, ACVR1, AC008277.1, ITGB6, RPEP5, COBLL1, AC019197.1, SCN2A, ENSG00000233996, TYW5, MAIP1, ENSG00000244301, WDR12, MIR5702, SLC16A14, PANK2, AL031670.1, AL050403.2, SEL1L2, AL049794.2,
AL121904.1, ZNF341, LOC124904890, DHX35, ENSG00000261431, AL023803.3, LINC01370, ENSG00000272407, PKIG, ZMYND8, ZFP64, PHACTR3, MYT1, ENSG00000237138, RPSAP64, SNORA62, PICSAR, ENSG00000271275, SLC25A1, XBP1, TXN2, IFT27, TRIOBP, TNRC6B, ENSG00000229999,
ENSG00000227110, RNU6-922P, CMC1, ZDHHC3, NICN1, ENSG00000283189, DCAF1, ENSG00000286353, ERC2, CEP15, FRMD4B, FOXP1, ENSG00000250750, ENSG00000242816, AC126182.3, ALDH1L1-AS2, MRPL3, LOC105374114, RNU6-1174P, RPL23AP41, TFDP2, LARP7P4, TM4SF1, ENSG00000244541, MINDY4B,
SKIL, FNDC3B, RNU6-681P, TBL1XR1, LOC105374235, ENSG00000283390, EIF4A2, AC112907.3, ENSG00000289385, LSG1, AC078852.1, TRMT44, PI4K2B, SEPSECS, ENSG00000281501, GABRA2, LOC107986277, FRYL, RUFY3, CXCL2, ENSG00000289241, HNRNPDL, COPS4, MAPK10, PTPN13,
SLC9B2, CYP2U1-AS1, ALPK1, INTU, LINC02615, ENSG00000280059, PABPC4L, ENSG00000241411, MGST2, ENSG00000286320, PRMT9, RFPL4AP4, TMEM154, ENSG00000279139, SMIM31, RNU6-1336P, GALNT7, GALNT7-DT, FBXO8, CEP44, TLR3, ENSG00000250106, MYO10, AC106744.2, OXCT1,
SELENOP, LINC02118, NDUFS4, PDE4D, SMIM15, ENSG00000251279, RPL35AP14, PIK3R1, CENPH, ENSG00000280187, OCLN, HEXB, ENC1, ENSG00000271714, AC108482.1, ENSG00000251374, AC026780.1, AC025766.1, MCC, PGGT1B, AC008494.3, TMED7, TMED7-TICAM2, LOC105379158, AC010307.3,
VTRNA1-1, ENSG00000292256, ARHGAP26, RBM27-POU4F3, LSM1P2, ENSG00000253348, HNRNPH1, MYLK4, H4C3, H3C6, GUSBP2, POM121L2, H2BC13, H2AC13, ENSG00000204709, BAG6, ITPR3, ENSG00000204110, ENSG00000279942, DNAH8, LOC100505985, MIR133B, SCAT8, EEF1A1, COX7A2,
CDC50A, TMEM30A-DT, BCKDHB, SYNCRIP, RNU4-12P, ENSG00000289988, LOC100420531, RPF2, ENSG00000228624, FRK, CALHM4, EPB41L2, EEF1A1P36, VNN2, AL360178.2, LTV1, C6orf118, LINC00574, AC004895.1, LINC02889, HOXA9, LSM5, H2AZ2, H2AZ2-DT, ENSG00000242552,
GRB10, ZNF92, TYW1, ENSG00000226744, DNAJC2, PSMC2, SRPK2, SLC13A1, POT1, ENSG00000224897, ENSG00000186676, TSPAN33, ENSG00000289175, AC015987.1, MGAM2, ENSG00000239293, EZH2, RNY4, GIMAP2, ENSG00000214106, AF287957.1, SLC7A2, RHOBTB2-AS1, STC1, PBK,
LOC100130612, PLPP5, POLB, ENSG00000254314, SDR16C6P, CA8, C1GALT1P3, TRAM1, PEX2, ENSG00000288756, TPD52, ENSG00000276418, SLC10A5, ENSG00000258256, ENSG00000275386, UBR5, OXR1, CCN3, ENSG00000245330, ENSG00000243498, AC103764.1, LOC124902108, MTND6P5, MPDZ, MTAP,
ENSG00000264545, ENSG00000274055, NDUFB6, DNAJB5, DNAJB5-DT, RNF38, LOC100420790, GNA14-AS1, ENSG00000275017, PTCH1, CORO2A, OR2K2, ZNF618, ENSG00000274755, FBXW2, B3GALT9, LINC01203, RAB9A, ACE2, MIR4666B, ENSG00000289570, ATP6AP2, PHF8, NBDY, FAAH2,
COX7B, ZNF449, RNU6-972P, RBMX, SNORD61, SSU72, SSU72-AS1, ICMT, ICMT-DT, ENSG00000237436, UTS2, MTHFR, AL139254.1, CDC42, IFNLR1, AL445648.1, RHCE, MACO1, TAF12, ENSG00000229388, HDAC1, SMIM12, SLC2A1, SLC2A1-DT, DMAP1,
AKR1A1, CCDC17, AL356289.1, NRDC, KTI12, AL445685.1, ENSG00000285839, CZIB, CZIB-DT, AL357673.2, ENSG00000233203, TACSTD2, FGGY, HSD52, HOOK1, LINC01748, ENSG00000270549, ATG4C, LINC00466, MIR6068, DNAJC6, IL23R, MIR186, ACADM, ENSG00000288543,
PIGK, ENSG00000289212, FUBP1, DNAJB4, ENSG00000235756, ENSG00000233008, DNASE2B, ENSG00000284882, SSX2IP, GTF2B, AL161797.1, BTBD8, BCAR3, AC118469.2, ALG14, LOC105379825, DPYD-AS1, BX005019.1, EXTL2, AC104506.1, DPH5-DT, S1PR1, KCNC4-DT, LAMTOR5, LAMTOR5-AS1,
SIKE1, ENSG00000233730, LOC100287840, VANGL1, PHGDH, ZNF697, POLR3GL, ANKRD34A, BCL9, PRPF3, RN7SL600P, GABPB2, CDC42SE1, VPS72, PI4KB, AL391069.3, POGZ, SNX27, TDRKH, TDRKH-AS1, FLG2, LCEP4, S100A8, INTS3, AL513523.4,
CRTC2, SLC39A1, CREB3L4, RNU7-57P, ADAR, DCST1-AS1, FDPS, PMF1, PMF1-BGLAP, TMEM79, SMG5, MEF2D, LINC01133, PIGM, DEDD, PPOX, ENSG00000290115, ATF6, LOC107985453, RABGAP1L, CACYBP, MRPS14, RASAL2, LOC124900432, GLUL,
ENSG00000285847, CDC73, NEK7, DDX59-AS1, CAMSAP2, ELF3, ENSG00000234678, AL691482.3, PPP1R12B, YOD1, PFKFB2, RNU5A-8P, RCOR3, NEK2-DT, DTL, INTS7, FLVCR1, FLVCR1-DT, CENPF, GPATCH2, SPATA17, ENSG00000223375, BPNT1, IARS2, DUSP10,
AL356108.1, TAF1A, TAF1A-AS1, FBXO28, DNAH14, H3-3A, SIPA1L2, ENSG00000289057, ENSG00000289377, TBCE, LOC124904559, ENSG00000235371, LGALS8, MTR, RNU5F-8P, AKR1C3, LOC124900291, NET1, ENSG00000235141, MEIG1, SKIDA1, MLLT10, DNAJC1, LINC00836, PDSS1,
SELENOOLP, ENSG00000279212, ACBD5, AL160291.1, ENSG00000215409, SVIL, MAP3K8, EPC1, ZNF33A, ENSG00000223910, BMS1P1, BMS1P7, AC022537.1, CSTF2T, JMJD1C, MRPL35P2, KIFBP, MACROH2A2, PSAP, MCU, CFAP70, SEC24C, LOC124902453, ZSWIM8, ENSG00000232342,
ZNF503-AS1, ENSG00000283101, WAPL, WAPL-DT, IFIT2, KIF11, RNA5SP323, PYROXD2, NOLC1, COL17A1, GSTO2, MIR4482, DUSP5, MIR6715A, MIR6715B, ABLIM1, HSPA12A, ENO4, LINC02944, ENSG00000273767, ENSG00000286114, SIRT3, TALDO1, SLC25A22, PANO1,
AC131971.1, TSSC2, OR55B1P, RNA5SP329, EIF3F, LMO1, DENND5A, AC013549.3, FAR1, ENSG00000254791, MRGPRX13P, LDHA, AC006299.1, ARL14EP, ARL14EP-DT, CSTF3, CSTF3-DT, IFTAP, RAG2, PEX16, PHF21A, CSTPP1, MADD, CELF1, TRIM51CP,
TIMM10, TMEM258, FEN1, MIR611, INCENP, AP002793.1, LBHD1, UQCC3, UBXN1, ZBTB3, POLR2G, SLC3A2, SNHG1, SNORD25, SNORD27, SNORD26, PPP2R5B, SAC3D1, SYVN1, MALAT1, AP000769.2, KDM2A, RAD9A, NDUFS8, GLTC1,
KRTAP5-14P, DEFB108B, ARAP1, STARD10, P2RY6, MRPL48, PGM2L1, AP001085.1, MIR548AL, RNF169, DGAT2, DGAT2-DT, THRSP, ANKRD42, ANKRD42-DT, ENSG00000254502, AP005436.2, ENSG00000279297, UBTFL10, LINC02756, RN7SKP115, AP000942.2, RNU7-159P, DYNC2H1, AASDHPPT,
KBTBD3, EXPH5, TTC12, HTR3B, NXPE1, MPZL3, IFT46, HMBS, DRC12, ARHGEF12, JHY, FYRD1, AP000821.1, DCPS, BARX2, APLP2, NTM, CCDC77, RAD52, ADIPOR2, AC005293.1, PARP11, FERRY3, RAD51AP1, TAPBPL,
CD27-AS1, ING4, AC125494.1, C1S, LOC374443, LOC105369728, ENSG00000291107, CLEC2A, KLRK1, KLRC3, KLRC2, ENSG00000255641, TAS2R15P, MANSC1, CREBL2, ENSG00000214772, WBP11, C12orf60, PTPRO, AC022364.1, ENSG00000202187, CAPRIN2, LINC00941, AC010198.1, YARS2
